Transcription factor: ZBTB41 (zinc finger and BTB domain containing 41)
Species: Homo sapiens
Database: ChEA3 tissue library, retina
Content: genes co-expressed with the factor in samples of this tissue

Co-expressed genes (300):
ZBTB10, RFX3, CREB1, SPAST, ARL5B, PGAP1, ZMYM2, PHIP, ETNK1, MIER3, PANK3, SAMTOR, ZNF189, RBM12B, RSBN1, N4BP2, ZNF518A, DCP2, PCMTD1, TMEM170B, SP3, STAG1, IPMK, CAND1, STOX2,
CASD1, ZNF197, CCNT2, RNF2, THAP2, GNPDA2, ZNF214, ZNF454, ELMOD2, PTAR1, CPSF6, TRIM13, MINDY3, SMARCA5, ZFYVE16, TTC21B, PURG, MBOAT2, ZNF654, LCORL, RC3H2, AKT3, SP4, MAP4K3, SEPSECS,
MED23, THAP9, PCM1, MATR3, TNKS, TMEM168, ZNF138, ZBTB44, LZTFL1, TBL1XR1, SSBP2, ZNF572, TRDMT1, CDH12P2, OSGEPL1, KBTBD6, ZNF148, SMARCAD1, ZNF518B, DENND1B, ZNF678, RB1CC1, ZNF354C, CSRNP3, P2RY1,
ZSCAN23, FZD3, NAA16, ZNF644, PKN2, FBXO30, PPP4R3B, DPY19L2, ZNF10, TOP2B, MTF2, LZIC, PHF20L1, KIAA1958, ZNF84, PCDHB3, TTLL7, LRP6, KLHL28, SKIL, LCOR, EPC2, MAP3K7, TRIM33, NSD3,
SENP7, PMS1, ZNF484, PTPRG, PPP4R2, TRAPPC11, PDS5B, KLHL24, METTL14, DCAF16, CIBAR1, CENPC, SOS2, LGR4, SNAPC3, RAB11FIP2, PTPN4, ZFP37, MEIS1, ZNF704, CRBN, NHLRC3, ZNF322, ACVR2A, SLC25A46,
UBR5, ZDHHC21, RBBP4, ZNF292, ZNF184, C9orf72, NPY1R, TRIM24, WDFY3, ADGRL3, RP4-777O23.3, NHLRC2, MON2, HECTD2, ZC3H12C, CNOT6L, LHX9, CCDC39, CHD1, LRRTM3, USP47, ARHGEF26, ANKRD20A2P, MAPK8, RCOR3,
CEP85L, CREBZF, CAMSAP2, ZBTB18, GMCL1, FUT4, C14orf39, ZBED8L, TET1, FZD5, SLCO5A1, ATF2, RP11-553K23.2, ZNF680, CEP290, CYP7B1, FAM184A, FUT9, RP11-213G2.3, KLF12, HNRNPLL, GPM6A, KLF3, SF3B1, ZNF12,
NAALAD2, REV1, ADGRB3, TFDP2, REPS1, DENND4C, PAN3, NKTR, EIF3EP1, MICU3, ANKRD26, PIK3CA, PDIK1L, PPIEL, RBAK, TTC23L, ZNF141, AC125232.1, ADGRL2, KIAA1586, NBEA, FAM76B, ZBED8, DENND6A, ID4,
TENT2, EFCAB7, RP11-611L7.2, RORB, C8orf44, ZMYM5, ZNF22, ATF7IP, CHD7, RGS17, SNX13, ZKSCAN7, DCUN1D4, KRIT1, RBPJ, MSANTD4, CEP97, HFM1, GTF2I, PUM2, NPY5R, KALRN, RMDN2, ACVR2B, FOXN2,
BTAF1, FNDC3A, TRIM71, RIF1, ZNF879, XRN1, ZFP62, HDAC9, PTPRQ, HCFC2, THSD7A, ZNF655, GUF1, TIA1, ZNF596, FRYL, EMSY, ELF2, CBLB, SNX16, CCDC88A, MARCHF6, RP11-3B12.4, ZNF732, TRMT13,
WDR33, BEND7, LCA5, ZNF117, ALG10, RGS22, ZNF140, ARL5A, RP11-488L18.6, DHX36, TRAF6, NSUN6, PLXNC1, ARID4B, MSL2, FCHO2, SCYL2, RMND5A, SACS, HNRNPU, ZEB2, ERCC6L2, FAM117B, AASDH, INTS8,
RPSAP41, UBE2D1, POU3F2, NRARP, KLHL7, ZFP2, ZNF718, NSD1, CCDC14, LMBRD2, BHLHE22, ZBTB26, IKZF2, SESTD1, MAGI1, DACH1, CGGBP1, RLF, USPL1, PBRM1, ANKRD18EP, STXBP5L, ZNF502, PROKR1, PRDM13
